Set: gtpbp3
Species: Homo sapiens
Database: Harmonizome dataset GeneRIF Biological Term Annotations
Description: GTP binding protein 3 (mitochondrial). This locus encodes a GTP-binding protein. The encoded protein is localized to the mitochondria and may play a role in mitochondrial tRNA modification. Polymorphisms at this locus may be associated with severity of aminoglycoside-induced deafness, a disease associated with a mutation in the 12S rRNA. Alternatively spliced transcript variants encoding different isoforms have been described. [provided by RefSeq, Sep 2010] (NCBI Entrez Gene Database, 84705)
Set type: biological term
Association: gene-biological term associations from literature-supported statements describing functions of genes
Measurement: association by literature curation

Genes (2):
GTPBP3, MTO1
